# Myeloid cell, Fetal liver

Organism: Homo sapiens
Source: CellMarker 2.0
Tissue: Fetal liver
Condition: normal

Marker genes (2):
- ITGA2B (integrin subunit alpha 2b): experiment (PMID 32690901)
- PTPRC (protein tyrosine phosphatase receptor type C): reported as CD45; experiment (PMID 32690901)

Cell Ontology: CL:0000763
Papers: Comparative analysis of cell lineage differentiation during hepatogenesis in humans and mice at the single-cell transcriptome level. Cell research 2020 (PMID 32690901)
